Organism: Nakaseomyces glabratus CBS 138
Source: Gene Ontology annotations
Aspect: molecular function
Evidence codes: IEA electronic annotation

Genes annotated directly (3):
- CAGL0I04752g: enables, IEA
- SLN1 (histidine kinase): enables, IEA
- CAGL0L00869g: enables, IEA

Further genes annotated to more specific terms (200):
RPB1, CAGL0B04147g, CAGL0H10208g, CAGL0K10604g, CAGL0E05588g, CAGL0K07458g, CAGL0F05335g, CAGL0K12496g, CAGL0D02244g, CAGL0L11660g, CAGL0K09570g, CAGL0G10043g, CAGL0I07799g, CAGL0G02519g, CAGL0F00649g, ATG1, CAGL0J00869g, CAGL0H03245g, CAGL0G03157g, CAGL0L02849g, STT4, CAGL0F03707g, CAGL0M11396g, CAGL0F05555g, PBS2,
STE20, CAGL0G02607g, VIG9, CAGL0K05995g, CAGL0K11297g, CAGL0E02145g, CAGL0G01925g, CAGL0L06820g, CAGL0J04972g, ADK1, CAGL0L11902g, BCK1, CAGL0I03300g, CAGL0K06479g, CAGL0J11308g, GLK1, CAGL0F00561g, CAGL0E05720g, CAGL0K09086g, CAGL0M13167g, CAGL0M03751g, CAGL0B04125g, CAGL0I03784g, CAGL0H03619g, CKA2,
CAGL0K11550g, CAGL0M13541g, CAGL0L02277g, CAGL0B01925g, CAGL0E02101g, CAGL0B04015g, CAGL0F00495g, CAGL0H04609g, GCN2, CAGL0L07370g, CAGL0M04367g, CAGL0K01661g, CAGL0G06974g, CAGL0E02453g, VPS34, CAGL0L12650g, CAGL0L11594g, CAGL0G02893g, CAGL0J08140g, CAGL0I05654g, PKH2, HOG1, CAGL0G03047g, CAGL0M06589g, PGS1,
CAGL0G03861g, CAGL0J05082g, CAGL0H09152g, CAGL0M02519g, CAGL0I03498g, CAGL0I08349g, MKK1, SKY1, CAGL0K02541g, KSS1, CAGL0B01727g, YAK1, PRO1, CAGL0B03509g, CAGL0J03872g, CAGL0L03872g, CAGL0L02799g, ADO1, FUS3, CAGL0H01639g, CAGL0B00726g, CAGL0H01441g, CAGL0M10153g, CAGL0K11275g, RPB2,
CAGL0H08019g, CAGL0H06259g, PHO85, CAGL0I05698g, CAGL0D04378g, CAGL0F00913g, RAD53, CAGL0C05005g, CAGL0L13068g, VIP1, CAGL0M11484g, CAGL0K10384g, CAGL0K11990g, CAGL0A01023g, SLT2, CAGL0J04070g, CAGL0F08415g, CAGL0G01100g, CAGL0C01727g, LAS21, CAGL0M03729g, CAGL0M10725g, CAGL0J02420g, CAGL0I04422g, CAGL0H10318g,
CAGL0G09020g, STE11, SNF1, CAGL0L08228g, CAGL0I08899g, CAGL0K01617g, IRE1, CAGL0H08415g, CAGL0G09339g, HOM6, CAGL0E06138g, CAGL0E01529g, CAGL0M08316g, SSK2, FMNAT, CAGL0L09867g, CAGL0H03509g, CAGL0K00693g, CAGL0J05940g, CAGL0M00682g, CAGL0D01100g, CAGL0M02299g, YGK3, CAGL0C00473g, HXK2,
CAGL0K00517g, PSA1, THI6, CAGL0G01716g, CAGL0E03916g, CAGL0K02167g, CAGL0K05709g, CAGL0E00759g, CAGL0C03069g, CAGL0B04301g, CKA1, CAGL0M08360g, CAGL0M09361g, CAGL0M08404g, CAGL0J01848g, CAGL0H00979g, CAGL0H07535g, CAGL0I06248g, CAGL0K02299g, CAGL0D01694g, CAGL0D02002g, CAGL0A04829g, CAGL0D06600g, CAGL0M00242g, CAGL0B00638g,
VPS15, CAGL0F04741g, CAGL0F03311g, CAGL0E05500g, CAGL0F09075g, YPD1, CAGL0I09504g, CCA1, CAGL0G05720g, CAGL0G06138g, CAGL0I05390g, EST2, CAGL0J03432g, CBK1, YPK2, FBP26, CAGL0G05874g, CAGL0H03553g, CAGL0K04301g, CAGL0L04554g, CAGL0C02893g, CAGL0K01815g, CAGL0B00550g, CAGL0L07810g, CAGL0I09812g

GO term: transferase activity, transferring phosphorus-containing groups
Catalysis of the transfer of a phosphorus-containing group from one compound (donor) to another (acceptor).
Identifier: GO:0016772
Parent terms: is a transferase activity
Child terms with annotated genes: kinase activity (150); phosphotransferase activity, alcohol group as acceptor (133); phosphotransferase activity, carboxyl group as acceptor (2); phosphotransferase activity, nitrogenous group as acceptor (1); phosphotransferase activity, phosphate group as acceptor (2); diphosphotransferase activity (2); nucleotidyltransferase activity (35); phosphotransferase activity, for other substituted phosphate groups (10)
